# complex cortical dysplasia with other brain malformations 3

Organism: Rattus norvegicus
Source: Rat Genome Database disease ontology annotations
Evidence codes: ISO sequence orthology

A complex cortical dysplasia with other brain malformations that has material basis in autosomal dominant inheritance of heterozygous mutation in the kinesin family member 2A (KIF2A) gene on chromosome 5q12.

Genes annotated directly (1):
- Kif2a (kinesin family member 2A): ISO from OMIM; ISO from ClinVar PMID:23603762

Identifier: DOID:0090134
Synonyms: CDCBM3
Parent terms: is a autosomal dominant disease; is a complex cortical dysplasia with other brain malformations
